Cell type: Stem cell, Esophagus, Barrett’s esophagus
Species: Homo sapiens
Database: CellMarker 2.0
Cell Ontology: CL:0000034
Papers: Molecular phenotyping reveals the identity of Barrett's esophagus and its malignant transition. Science (New York, N.Y.) 2021 (PMID 34385390)
Tissue: Esophagus
Condition: Barrett’s esophagus

Marker genes (1):
- OLFM4 (olfactomedin 4): experiment (PMID 34385390)
